Phenotype: increased lysosomal enzyme secretion
Species: Mus musculus
Database: Mouse Genome Informatics, Mammalian Phenotype annotations of single-gene genotypes
Description: production or secretion of glycoprotein hydrolytic enzymes is increased compared to normal
Identifier: MP:0003174
Parent terms: is a abnormal lysosome physiology

Genes whose perturbation gives this phenotype (5):
- Gnptab (N-acetylglucosamine-1-phosphate transferase, alpha and beta subunits): Gnptab<tm1Dkji>/Gnptab<tm1Dkji> PMID:26857995
- Hps1 (HPS1, biogenesis of lysosomal organelles complex 3 subunit 1): Hps1<ep>/Hps1<ep> PMID:6696991
- Hps4 (HPS4, biogenesis of lysosomal organelles complex 3 subunit 2): Hps4<le>/Hps4<le> PMID:6696991
- M6pr (mannose-6-phosphate receptor, cation dependent): M6pr<tm1Hlk>/M6pr<tm1Hlk> PMID:8262065
- Nagpa (N-acetylglucosamine-1-phosphodiester alpha-N-acetylglucosaminidase): Nagpa<tm1Skor>/Nagpa<tm1Skor> PMID:19710420
